Organism: Homo sapiens
Source: miEAA, miRPathDB GO Biological process mature

microRNAs (9):
hsa-miR-1-3p hsa-miR-125a-5p hsa-miR-135a-5p hsa-miR-145-5p hsa-miR-146a-5p hsa-miR-200a-3p hsa-miR-451a hsa-miR-574-3p hsa-miR-625-3p

microRNA set: positive regulation of secretion
